Organism: Drosophila melanogaster
Source: FlyBase phenotype annotations (phenotypic class, or the anatomical structure affected)

Genes whose perturbation gives this phenotype (13):
- da (daughterless): da<10> PMID:21901108
- dpp (decapentaplegic): dpp<H46> PMID:15385159
- Egfr (Epidermal growth factor receptor): Egfr<f5> PMID:15385159
- gl (glass): gl<2> PMID:15385159
- gt (giant): gt<X11> PMID:15385159
- htl (heartless): htl<AB42> PMID:15385159
- N (Notch): N<264-39> PMID:21901108
- so (sine oculis): so<3> PMID:15385159
- sog (short gastrulation): sog<S6> PMID:15385159
- tin (tinman): tin<unspecified> PMID:21901108
- tll (tailless): tll<l49> PMID:15385159
- twi (twist): twi<1> PMID:21901108
- wg (wingless): wg<l-17> PMID:15385159

Phenotype: corpus cardiacum primordium
The corpora cardiaca precursor first appear during stage 10 as two pairs of head mesoderm cells between the roof of the stomodeum and the inner surface of the brain primordium that derive from the anterior lip of the ventral furrow. Between stages 11 and 15, these cells migrate posteriorly, gradually increasing in number. During stage 15, they fuse with the precursors of the corpus allatum from the gnathal mesoderm to form the ring gland.
Identifier: FBbt:00001717
Parent terms: is a ring gland primordium; part of late extended germ band embryo; part of dorsal closure embryo
